# Sf1 (splicing factor 1)

Organism: Mus musculus
Source: RegNetwork

Targets (6):
- Egr1 (early growth response 1)
- Nsd2 (nuclear receptor binding SET domain protein 2)
- Pin1 (peptidyl-prolyl cis/trans isomerase, NIMA-interacting 1)
- Pitx1 (paired-like homeodomain transcription factor 1)
- Sumo1 (small ubiquitin-like modifier 1)
- Ubc (ubiquitin C)
